microRNA: hsa-miR-532-5p
Species: Homo sapiens
Database: miRecords validated targets

Validated targets (1):
- RUNX3 (RUNX family transcription factor 3): PMID 19336521
